Organism: Homo sapiens
Source: Enrichr library Azimuth 2023
Set type: marker genes of a cell type
Resource: https://azimuth.hubmapconsortium.org/

Genes (9):
LDHB, TACSTD2, S100A2, KRT19, SFN, KRT5, KRT17, KLK11, SERPINB4

Set: Lung V2 (HLCA)-ann Finest level-Suprabasal
